Organism: Homo sapiens
Source: DrugCentral

Targets (4):
- RAMP1 (receptor activity modifying protein 1): agonist; mechanism of action; pEC50 9.45; gpcr
- RAMP3 (receptor activity modifying protein 3): agonist; mechanism of action; pEC50 9.05; gpcr
- CALCR (calcitonin receptor): agonist; mechanism of action; pEC50 8.64; gpcr
- RAMP2 (receptor activity modifying protein 2): agonist; mechanism of action; pEC50 8.64; gpcr

Compound: pramlintide
